Simalia amethistina: curated Gene Ontology annotations
Source: UniProt-GOA
Evidence codes: ISS sequence or structural similarity

mitochondrial inner membrane (cellular component, GO:0005743)
- MT-CYB (Cytochrome b): located in, ISS
